# protein-glutamine gamma-glutamyltransferase activity

Organism: Mus musculus
Source: Gene Ontology annotations
Aspect: molecular function
Evidence codes: EXP inferred from experiment; IBA biological aspect of ancestor; IDA direct assay; IEA electronic annotation; IMP mutant phenotype; ISO sequence orthology; ISS sequence or structural similarity

Catalysis of the reaction: L-glutaminyl-[protein] + L-lysyl-[protein] = [protein]-L-lysyl-N(6)-5-L-glutamyl-[protein] + NH4+. This reaction is the formation of the N6-(L-isoglutamyl)-L-lysine isopeptide, resulting in cross-linking polypeptide chains; the gamma-carboxamide groups of peptidyl-glutamine residues act as acyl donors, and the 6-amino-groups of peptidyl-lysine residues act as acceptors, to give intra- and intermolecular N6-(5-glutamyl)lysine cross-links.

Genes annotated directly (9):
- Epb42 (erythrocyte membrane protein band 4.2): enables, IEA; IBA
- F13a1 (coagulation factor XIII, A1 subunit): enables, IMP PMID:12529747; IMP (part of blood coagulation, fibrin clot formation) PMID:18224415; IEA; ISS; 2 more
- Tgm1 (transglutaminase 1, K polypeptide): enables, IEA; ISS; IBA; ISO
- Tgm2 (transglutaminase 2, C polypeptide): enables, IMP PMID:11113189; IMP PMID:11274171; IEA; ISS; 2 more
- Tgm3 (transglutaminase 3, E polypeptide): enables, IEA; ISS; IBA; ISO; 1 more
- Tgm4 (transglutaminase 4 (prostate)): enables, EXP PMID:19027372; IEA; IBA
- Tgm5 (transglutaminase 5): enables, IEA; IBA
- Tgm6 (transglutaminase 6): enables, IDA PMID:23331848; IEA; ISO
- Tgm7 (transglutaminase 7): enables, IEA; IBA

Identifier: GO:0003810
Synonyms: fibrinoligase activity; TGase activity; transglutaminase activity
Parent terms: is a aminoacyltransferase activity; is a catalytic activity, acting on a protein
